Organism: Homo sapiens
Source: TFLink, small-scale evidence

Targets (38):
- ALOX5AP (arachidonate 5-lipoxygenase activating protein): chromatin immunoprecipitation assay, electrophoretic mobility shift assay, inferred by curator [HTRI, TRED]; PMID 17202159, 12571239, 22900683
- C3 (complement C3): chromatin immunoprecipitation assay, inferred by curator [GTRD, ReMap, TRED, TRRUST]; PMID 29126285, 8385337, 27924024, 17202159, 29087512
- CASP8 (caspase 8): chromatin immunoprecipitation assay, inferred by curator [GTRD, ReMap, TRRUST]; PMID 24810056, 29087512, 29126285, 27924024
- CCL20 (C-C motif chemokine ligand 20): chromatin immunoprecipitation assay, inferred by curator [GTRD, TRRUST]; PMID 23028973, 29087512, 27924024
- CCL5 (C-C motif chemokine ligand 5): inferred by curator [TRED]; PMID 17202159
- CCND1 (cyclin D1): chromatin immunoprecipitation assay, inferred by curator [GTRD, ReMap, TRED]; PMID 29126285, 27924024, 17202159
- CCNE1 (cyclin E1): chromatin immunoprecipitation assay, inferred by curator [ReMap, TRED]; PMID 29126285, 17202159
- CETP (cholesteryl ester transfer protein): inferred by curator [TRED]; PMID 17202159
- CFTR (CF transmembrane conductance regulator): electrophoretic mobility shift assay, inferred by curator [HTRI, TRED]; PMID 17202159, 22900683, 7499410
- CSRP1 (cysteine and glycine rich protein 1): inferred by curator [TRED]; PMID 17202159
- CXCL1 (C-X-C motif chemokine ligand 1): inferred by curator [TRRUST]; PMID 23028973, 29087512
- CYP19A1 (cytochrome P450 family 19 subfamily A member 1): chromatin immunoprecipitation assay, inferred by curator [GTRD, TRED, TRRUST]; PMID 17202159, 29087512, 27924024, 11994385
- DDIT3 (DNA damage inducible transcript 3): chromatin immunoprecipitation assay, inferred by curator [GTRD, ReMap, TRRUST]; PMID 29126285, 20971808, 27924024, 22347430, 29087512
- ELN (elastin): inferred by curator [TRED]; PMID 17202159
- F3 (coagulation factor III, tissue factor): chromatin immunoprecipitation assay, inferred by curator [ReMap, TRED]; PMID 29126285, 17202159
- GADD45G (growth arrest and DNA damage inducible gamma): inferred by curator [TRED, TRRUST]; PMID 17202159, 29087512, 11012671
- GAPDH (glyceraldehyde-3-phosphate dehydrogenase): chromatin immunoprecipitation assay, electrophoretic mobility shift assay, inferred by curator [GTRD, HTRI, ReMap, TRRUST]; PMID 29126285, 12842822, 27924024, 29087512, 22900683
- HMGCS1 (3-hydroxy-3-methylglutaryl-CoA synthase 1): chromatin immunoprecipitation assay, inferred by curator [GTRD, TRED]; PMID 27924024, 17202159
- HPX (hemopexin): inferred by curator [TRED]; PMID 17202159
- IGF1 (insulin like growth factor 1): chromatin immunoprecipitation assay, electrophoretic mobility shift assay, inferred by curator [GTRD, HTRI, ReMap]; PMID 29126285, 27924024, 19103645, 22900683
- IL1A (interleukin 1 alpha): inferred by curator [TRED]; PMID 17202159
- IL1B (interleukin 1 beta): chromatin immunoprecipitation assay, inferred by curator [GTRD, TRED]; PMID 27924024, 17202159
- IL23A (interleukin 23 subunit alpha): chromatin immunoprecipitation assay, inferred by curator [GTRD, ReMap, TRRUST]; PMID 23028973, 29087512, 29126285, 27924024
- IL6 (interleukin 6): chromatin immunoprecipitation assay, inferred by curator [GTRD, TRED]; PMID 27924024, 17202159
- LEP (leptin): chromatin immunoprecipitation assay, inferred by curator [ReMap, TRED]; PMID 29126285, 17202159
- MIA (MIA SH3 domain containing): inferred by curator [TRED]; PMID 17202159
- NOS2 (nitric oxide synthase 2): inferred by curator [TRED]; PMID 17202159
- PBX1 (PBX homeobox 1): chromatin immunoprecipitation assay, inferred by curator [GTRD, TRRUST]; PMID 10455153, 29087512, 27924024
- PDGFRA (platelet derived growth factor receptor alpha): inferred by curator [TRRUST]; PMID 11278956, 29087512
- POU5F1 (POU class 5 homeobox 1): inferred by curator [TRED, TRRUST]; PMID 17202159, 15284209, 29087512
- PPARG (peroxisome proliferator activated receptor gamma): inferred by curator [TRRUST]; PMID 20971808, 29087512, 18619497, 10649448
- PRL (prolactin): inferred by curator [TRRUST]; PMID 10455153, 29087512
- PTGS2 (prostaglandin-endoperoxide synthase 2): chromatin immunoprecipitation assay, electrophoretic mobility shift assay, inferred by curator [GTRD, HTRI, TRED, TRRUST]; PMID 10956548, 27924024, 7559624, 17202159, 29087512, 22900683
- SFTPD (surfactant protein D): inferred by curator [TRED]; PMID 17202159
- SOD1 (superoxide dismutase 1): chromatin immunoprecipitation assay, inferred by curator [GTRD, ReMap, TRRUST]; PMID 27924024, 29087512, 29126285, 20385105
- TF (transferrin): chromatin immunoprecipitation assay, inferred by curator [GTRD, ReMap, TRED]; PMID 29126285, 27924024, 17202159
- TNF (tumor necrosis factor): inferred by curator [TRED, TRRUST]; PMID 17202159, 29087512, 10629048
- TNFAIP6 (TNF alpha induced protein 6): chromatin immunoprecipitation assay, inferred by curator [GTRD, TRRUST]; PMID 23028973, 29087512, 27924024

Transcription factor: CEBPD (CCAAT enhancer binding protein delta)
